# NKX2-5 21415370 ChIP-Seq HL-1 Mouse

Organism: Mus musculus
Source: Enrichr library ChEA 2022
Set type: target genes near binding peaks of a transcription factor in ChIP experiments
Resource: https://maayanlab.cloud/chea3/

Genes (980):
A4gnt, Aars2, Aasdhppt, Aatf, Abca3, Abcb8, Abcb9, Abcf3, Abhd1, Ablim1, Abtb2, Acsl1, Acsl3, Acss2, Acta2, Actn4, Acyp1, Adam17, Adam9, Adamts1, Adck1, Adm, Adora2b, Adora3, Ahcyl1,
Akap1, Akap10, Akap13, Akap8l, Akap9, Akt2, Aldh2, Aldh9a1, Alkbh6, Alpk3, Als2, Amigo3, Amotl2, Ampd2, Angel2, Ankrd11, Ankrd27, Anxa2, Anxa4, Aox1, Apaf1, Apbb1, Apc, Apc2, Apex1,
Apobec2, Arfgef2, Por, Arhgap18, Arhgef1, Arhgef7, Arih1, Arl4d, Arl8a, Armc8, Arpc3, Art3, Asah1, Asf1a, Aspn, Asxl1, Atad2b, Ate1, Atg9a, Atp13a4, Atp2b4, Atp6v0a2, Atp6v0d1, Atxn2, Atxn7l2,
B4galt1, Bag3, Bag5, Bahcc1, Bahd1, Baz1b, Baz2a, Bcan, Bicc1, Bicd2, Birc6, Bivm, Bloc1s2, Bmp2k, Bphl, Braf, Brd3, Brd4, Btbd7, Btg2, Bud31, Bzw1, Bzw2, Cab39l, Cacna1s,
Cacna2d3, Cad, Casp9, Cav1, Cblb, Cbll1, Ccdc12, Ccdc122, Ccdc142, Ccdc25, Ccdc42, Ccdc50, Ccdc71, Ccdc85b, Ccdc91, Ccdc97, Ccm2, Ccna2, Ccng2, Ccnt2, Cct5, Cct6b, Cd151, Cda, Cdc23,
Cdc25c, Cdc42bpa, Cdc42ep1, Cdc5l, Cdc73, Cdca2, Cdh13, Cdipt, Cdk10, Cdk5rap1, Celf3, Cenpm, Cfap184, Cfdp1, Cflar, Chchd4, Chd2, Chd9, Chek2, Chmp2b, Chmp4b, Chpt1, Chsy1, Chtf18, Churc1,
Cish, Ckap2, Ckap4, Clasp1, Clic5, Clip4, Cln5, Cmtm3, Cmtm4, Cnot3, Cnot4, Col4a1, Col4a4, Commd10, Copa, Cops7b, Coq10a, Coq7, Corin, Cox5a, Cox6a2, Cox7a2l, Coxfa4, Cpsf2, Crcp,
Creb3l2, Crebbp, Crebl2, Crispld2, Crot, Cry2, Csdc2, Cse1l, Csrp3, Cst7, Ctnnd1, Cul3, Cul4a, Cuta, Cxcl1, Cxcl12, Cyb5r1, Cyp26b1, D2hgdh, Dbi, Dbt, Dclk3, Dcn, Ddb1, Ddc,
Ddit3, Ddit4, Ddr2, Ddx17, Ddx19a, Ddx59, Ddx6, Dennd1b, Dexi, Dgcr2, Dhrs13, Dhx35, Dhx36, Dido1, Dkk3, Dlc1, Dlg5, Dlk2, Dmap1, Dnaja3, Dnajb4, Dnajb9, Dnajc5, Dot1l, Dpf2,
Dpt, Dpy19l1, Drc10, Dst, Dtd1, Dtl, Duox2, Dync1h1, Echdc2, Ect2, Edar, Efnb3, Eif2b2, Eif2b3, Eif4e2, Elf3, Elk4, Elmo2, Elovl1, Eml3, Eml4, Emp1, Eno3, Entpd1, Epb41l2,
Epb41l5, Epha4, Ephb3, Ephx1, Ercc5, Esrra, Etfb, Evc2, Evl, Exosc1, Extl3, Fadd, Fbxl5, Fbxl6, Fbxl8, Fdx1, Ffar3, Fgd5, Fgf2, Fhl2, Fkbp14, Flnc, Fmnl1, Fmod, Fndc3b,
Fnta, Fosl2, Foxn2, Foxp1, Foxp2, Foxred1, Fras1, Frmd4a, Frrs1, Frs2, Fry, Fryl, Fsd2, Fstl1, Fuca2, FUT10, Fxn, Fyco1, Gabpa, Gabrr2, Gak, Galns, Gbe1, Gcsh, Gdf11,
Gdpd5, Ggn, Galt, Gja1, Gja8, Glb1l, Glrx, Glrx5, Gmfb, Gmpr2, Gng12, Gng13, Gnl3, Gpr161, Gpr35, Gprc5a, Gpsm1, Grk4, Grn, Gtf2e1, Gtf2h4, Gtf3c1, Gtf3c2, Gtf3c6, Gys1,
Hacl2, Hadha, Hcfc1r1, Hcfc2, Hdgf, Hdlbp, Hells, Hes1, Hirip3, Hivep2, Hkdc1, Hltf, Hmcn1, Hmgb1, Hmgn1, Hnrnpu, Hs2st1, Hs3st3b1, Hsd11b2, Hsp90b1, Hspg2, Icam5, Idh1, Ifih1, Ifit1,
Ift56, Igf1, Igsf3, Igsf6, Igsf9b, Ik, Ikbke, Il21, Il21r, Il31ra, Il6, Il6st, Ilf3, Immt, Ing1, Inpp5b, Inpp5f, Insig1, Ints9, Ipo11, Ipo9, Itfg2, Itgav, Itgb1, Itgb5,
Jag1, Jarid2, Jmjd4, Jph2, Jrk, Kcne1, Kcnk13, Kctd13, Kctd14, Khk, Khsrp, Kif1b, Kif24, Kif3b, Kif5a, Klf11, Klf9, Klhl18, Krcc1, Kti12, Lap3, Laptm4a, Larp6, Lck, Leng1,
Lgmn, Lig3, Lig4, Limd1, Lims1, Lims2, Lipe, Lipt1, Lix1, Lmo7, Lmod1, Lnx1, Lnx2, Lonp1, Lonrf1, Lpin2, Lpin3, Lrig1, Lrp6, Lrrc10, Lrrc15, Lrrc17, Lrrc41, Lrrc51, Lrrc56,
Lrrc8a, Lrrc8c, Lrrfip1, Lsm14b, Lsm4, Luc7l2, Lzts2, Man1c1, Map3k11, Map3k14, Mapkapk2, Mapkapk5, Mapre1, Mark3, Mars2, Mat2a, Matn3, Mbd3, Mcc, Mcm6, Mcm7, Mdfic, Mdm4, Med15, Med27,
Med29, Metrnl, Mettl8, Mfap3l, Mfn1, Mga, Mib1, Mical2, Mical3, Mki67, Mkln1, Mlf1, Mlkl, Mmp11, Mnat1, Mnt, Mocs1, Mphosph6, Mrpl11, Mrps16, Mrps28, Mms19, Mst1, Mtf2, Mtmr6,
Mtx2, Mxd4, Mybl1, Mybphl, Myh10, Myl1, Mynn, Myo18a, Myom2, Naca, Nanos1, Nanp, Nans, Narf, Nav1, Ncoa1, Ncor1, Ndufab1, Ndufb10, Ndufc2, Neo1, Nexn, Nf2, Nfat5, Nfx1,
Nit1, Nktr, Nkx2-5, Nln, Nmd3, Noc3l, Myc, Nol3, Nol8, Nosip, Notch2, Nphp3, Nr0b2, Nrbp1, Nrp1, Nt5c2, Nt5e, Nthl1, Ntsr2, Nuak2, Nubp2, Nudt19, Nudt2, Nup205, Nup93, Nus1,
Nutf2, Nxn, Oat, Oaz2, Ogdh, Ogg1, Olfml2b, Oma1, Omd, Orai1, Orai3, Ostf1, Otos, Pacsin2, Pam, Pank1, Pard3, Pars2, Pax4, Paxip1, Pccb, Pcid2, Pcmtd2, Pcna, Pcnp,
Pcolce, Pde4b, Pdk4, Pdlim1, Pdpk1, Pdrg1, Pds5a, Pds5b, Pepd, Per1, Per2, Pfkp, Pgd, Pgm1, Pgs1, Phf1, Phf20l1, Phip, Phkg1, Phlda2, Phlda3, Phldb2, Pi4kb, Pick1, Pigc,
Pigg, Pip5k1c, Pitpnc1, Pkia, Plagl2, Plcl2, Plek2, Plekha6, Plekha7, Plekhf1, Plekhg2, Plekhg3, Plk1, Plscr2, Pmm2, Pms1, Pnpla2, Pold3, Polg, Polr2b, Polr2j, Pon2, Pou2f1, Ppfibp1, Ppl,
Ppp1r12b, Ppp1r13l, Ppp1r15b, Ppp1r16a, Ppp2r5a, Ppp2r5c, Ppp4r1, Ppp5c, Preb, Prim2, Prkag2, Prkar1a, Prkcd, Prkci, Prmt2, Prmt3, Prmt7, Prpsap2, Cap1, Psca, Psd, Psen1, Psmd4, Psmd8, Psmf1,
Pspc1, Ptgir, Ptk2, Ptpn4, Ptpre, Puf60, Pum2, Purb, Pvr, Qdpr, Qser1, Qsox1, R3hcc1, Rab10, Rab1b, Rab29, Rab30, Rab3b, Rab40c, Rab4b, Rab5b, Rab5c, Rabep1, Rac1, Rad54l2,
Raf1, Ralb, Ranbp17, Ranbp3, Rap1a, Rapgef2, Rasgef1a, Rasgrf1, Rasl11a, Rbbp5, Rbbp6, Rbbp8, Rbl2, Rbm12, Rbm15, Rbm25, Rbm43, Rc3h1, Rcn1, Rcan2, Rest, Rfx1, Rgl1, Rhbdl3, Rhoq,
Rilp, Rin1, Rint1, Rnase10, Rnf121, Rnf125, Rnf139, Rnf146, Rnf149, Rnf157, Rnf166, Rnf181, Rnpep, Rnps1, Rpain, Rpgrip1, Rpl21, Rpl31, Rpl36, Rpl37a, Rpl7l1, Rps15a, Rps21, Rps26, Rps6kb2,
Rrm2b, Rrp15, Rsbn1, Rsf1, Runx1t1, Ruvbl1, Ruvbl2, Rwdd2a, Rxfp3, Sae1, Samhd1, Sbds, Sds, Sbno2, Scfd2, Scgb1c1, Schip1, Scnm1, Scrg1, Scrn2, Sdccag8, Sdf2l1, Sec11c, Sec22b, Sec23ip, Sec61a1,
Sema3c, Sema7a, Serac1, Serbp1, Setx, Sez6l2, Sf3a3, Sf3b1, Sftpb, Sfxn3, Sfxn5, Sgcg, Sgsh, Sgsm2, Sh2b3, Sh2d4b, Sh3bp2, Shmt1, Siah2, Sirt3, Ski, Slbp, Slc10a6, Slc13a2, Slc23a2,
Slc25a10, Slc25a16, Slc25a22, Slc30a7, Slc30a9, Slc33a1, Slc35e4, Slc35f5, Slc37a1, Slc37a3, Slc39a2, Slc41a1, Slc43a2, Slc45a3, Slc46a3, Slc4a1ap, Rft1, Slc6a20b, Slc7a5, Slc7a6, Slc9a5, Slu7, Smarcb1, Smarcd3, Smc3,
Smc6, Smpd1, Smpd3, Smurf2, Smyd2, Snrpa, Snrpe, Sntb2, Snx17, Snx24, Snx6, Acat2, Spaca3, Spata3, Spcs2, Spsb2, Sqle, Sqstm1, Srebf1, Srgap2, Srl, Srpk2, Srrm2, Ss18l1, St3gal6,
Stard5, Steap2, Steap3, Stim2, Stk36, Stoml1, Stt3b, Styxl1, Sucla2, Sufu, Surf1, Syde2, Syn2, Syne2, Taf1c, Taf5, Tagln2, Tal2, Tasp1, Tatdn1, Tatdn3, Tbc1d1, Tbc1d13, Tbc1d14, Tbc1d24,
Tbrg1, Tcf20, Tcof1, Tdrd7, Tef, Tekt5, Terf2, Terf2ip, Tfg, Tg, Tgfb3, Tgfbrap1, Tgoln2, Thap4, Thpo, Thtpa, Thumpd3, Timm22, Timm23, Timp3, Tiprl, Tmed1, Tmed2, Tmed5, Tmem107,
Tmem11, Tmem129, Tmem163, Tmem176a, Tmem176b, Tmem177, Tmem18, Tmem183a, Tmem33, Tmem41a, Tmem41b, Tmem65, Tmem97, Tmod1, Tmod4, Tmtc3, Tnfsf18, Tnks2, Toe1, Tomm20, Top3a, Tor3a, Tpcn1, Tpd52l2, Tph1,
Tpm3, Tpp1, Tpr, Tprkb, Tra2a, Tram2, Trap1, Trappc2l, Trib1, Trim21, Trim28, Trim55, Trio, Triobp, Tsc22d4, Tshr, Tspan1, Tspan4, Tssc4, Ttc13, Ttc22, Ttll12, Ttyh3, Tuba1c, Tut1,
Twsg1, Txlnb, Txndc11, Txndc12, Txndc15, Txndc17, Txnrd1, Tyms, Ubap1, Ubap2, Ubb, Ube2c, Ube2f, Ube2h, Ube2m, Ube2v1, Ube3a, Ubl3, Ubl5, Ubn1, Ubp1, Ubtd2, Uck2, Uhrf1, Uimc1,
Ulk1, Unc45a, Uqcrc2, Uqcrh, Usp15, Usp30, Usp37, Usp39, Usp47, Usp49, Usp5, Utrn, Uxs1, Vac14, Vamp5, Vapa, Vasn, Vcl, Vegfa, Vgll4, Vkorc1, Vps13a, Vps16, Vps37c, Vps39,
Blm, Vps52, Wdr73, Wee1, Wipf2, Yif1a, Yif1b, Zbtb25, Zbtb41, Zc3h11a, Zc3h12a, Zcchc2, Zdhhc1, Zdhhc18, Zdhhc24, Zdhhc6, Zeb2, Pex1, Zfp36l1, Zfp41, Zfp62, Zfyve21, Zgpat, Zkscan5, Zmat5,
Znrf2, Znrf3, Zscan21

Study: PMID:21415370
